Organism: Mus musculus
Source: miEAA, miRWalk GO mature

microRNAs (1):
mmu-miR-9-5p

microRNA set: GO0016593 cdc73 paf1 complex
